# Mouse Motor Cortex-cluster-Sst+ Th+ GABAergic Neuron 3

Organism: Mus musculus
Source: Enrichr library Azimuth 2023
Set type: marker genes of a cell type
Resource: https://azimuth.hubmapconsortium.org/

Genes (9):
Corin Th Rgs6 Clec18a Grin3a Nr4a2 Gm36251 Nxph1 Galntl6
